double-strand break repair
Mus musculus, Gene Ontology annotations

The repair of double-strand breaks in DNA via homologous and nonhomologous mechanisms to reform a continuous DNA helix.

Identifier: GO:0006302
Parent terms: is a DNA repair
Child terms with annotated genes: double-strand break repair via homologous recombination (127); DNA double-strand break processing (23); double-strand break repair via nonhomologous end joining (55); double-strand break repair via single-strand annealing (5); mitochondrial double-strand break repair (1); double-strand break repair involved in meiotic recombination (20)
Aspect: biological process
Evidence codes: IBA biological aspect of ancestor; IDA direct assay; IEA electronic annotation; IGI genetic interaction; IMP mutant phenotype; ISO sequence orthology; ISS sequence or structural similarity

Genes annotated directly (52):
- Actr5 (ARP5 actin-related protein 5): involved in, ISO
- Apbb1 (amyloid beta precursor protein binding family B member 1): involved in, IMP PMID:17121854
- Aplf (aprataxin and PNKP like factor): acts upstream of or within, IMP PMID:21211721 | involved in, IEA; ISS; IBA; ISO
- Atr (ataxia telangiectasia and Rad3 related): involved in, IBA; ISO
- Bend2 (BEN domain containing 2): acts upstream of or within, IMP PMID:35613276
- Brca1 (breast cancer 1, early onset): involved in, IMP PMID:22186889; IEA; ISO
- Brca2 (breast cancer 2, early onset): acts upstream of or within, IMP PMID:17476307; IMP PMID:9398843 | involved in, IEA; ISO
- Brcc3 (BRCA1/BRCA2-containing complex, subunit 3): involved in, ISS; IBA; ISO
- Brcc3dc (BRCA1/BRCA2-containing complex, subunit 3, domain containing): involved in, ISS; IBA; ISO
- Cnot12 (CCR4-NOT transcription complex subunit 12): involved in, IBA; IEA; ISO
- Csnk2a1 (casein kinase 2, alpha 1 polypeptide): involved in, ISS; IBA
- Dclre1c (DNA cross-link repair 1C): acts upstream of or within, IMP PMID:12615897
- Eme1 (essential meiotic structure-specific endonuclease 1): involved in, IBA; IEA; ISO
- Eme2 (essential meiotic structure-specific endonuclease subunit 2): involved in, IBA; IEA; ISO
- Endod1 (endonuclease domain containing 1): acts upstream of or within, IMP PMID:35606358
- Ercc1 (excision repair cross-complementing rodent repair deficiency, complementation group 1): acts upstream of or within, IMP (occurs in fibroblast) PMID:15199134; IMP (occurs in spermatocyte) PMID:17912366 | involved in, IEA
- Esco2 (establishment of sister chromatid cohesion N-acetyltransferase 2): acts upstream of or within, IMP PMID:22614755
- Eya1 (EYA transcriptional coactivator and phosphatase 1): involved in, ISS; ISO
- Eya3 (EYA transcriptional coactivator and phosphatase 3): involved in, ISS; ISO
- Ggn (gametogenetin): acts upstream of or within, IMP PMID:23451117 | involved in, IEA
- Hells (helicase, lymphoid specific): involved in, IDA PMID:22946062
- Hmgb1 (high mobility group box 1): involved in, ISS
- Hpf1 (histone PARylation factor 1): acts upstream of or within, ISO | involved in, IBA; IEA; ISO
- Lig3 (ligase III, DNA, ATP-dependent): involved in, IBA; ISO
- Lig4 (ligase IV, DNA, ATP-dependent): acts upstream of or within, IGI with Xrcc5 PMID:12531011; IMP PMID:12531011; IGI with Rad54l PMID:15175260; IMP PMID:15175260; 2 more | involved in, IEA; ISO
- Mapk8 (mitogen-activated protein kinase 8): acts upstream of or within, ISO
- Marf1 (meiosis regulator and mRNA stability 1): acts upstream of or within, IMP (occurs in oocyte) PMID:23090997
- Meioc (meiosis specific with coiled-coil domain): involved in, IMP PMID:26742488
- Mre11a (MRE11A homolog A, double strand break repair nuclease): acts upstream of or within, IMP (occurs in oocyte) PMID:17291760 | involved in, IEA; ISO
- Msh2 (mutS homolog 2): acts upstream of or within, IMP (occurs in spermatocyte) PMID:17912366
- Mta1 (metastasis associated 1): involved in, IMP PMID:19805145; IBA; ISO
- Nbn (nibrin): involved in, IEA; ISS; ISO
- Nhej1 (non-homologous end joining factor 1): involved in, IEA
- Parp1 (poly (ADP-ribose) polymerase family, member 1): acts upstream of or within, IGI with Parp3 PMID:21270334; ISO | involved in, ISS; IBA; ISO
- Parp3 (poly (ADP-ribose) polymerase family, member 3): acts upstream of or within, IGI with Parp1 PMID:21270334; ISO | involved in, IBA
- Prkdc (protein kinase, DNA activated, catalytic polypeptide): acts upstream of or within, IMP PMID:11751629; IMP PMID:12604618 | involved in, IBA; IEA; ISO
- Rad21l (RAD21-like (S. pombe)): acts upstream of or within, IMP (occurs in spermatocyte) PMID:21743440
- Rad50 (RAD50 double strand break repair protein): involved in, IEA; IBA; ISO
- Rad54l (RAD54 like (S. cerevisiae)): acts upstream of or within, IGI with Lig4 PMID:15175260
- Rnf168 (ring finger protein 168): acts upstream of or within, ISO | involved in, IEA; ISS; IBA; ISO
- Rnf8 (ring finger protein 8): involved in, IEA; ISS; IBA; ISO
- Sirt6 (sirtuin 6): acts upstream of or within, ISO | involved in, ISS; IEA; ISO
- Smc6 (structural maintenance of chromosomes 6): involved in, IEA
- Smchd1 (SMC hinge domain containing 1): involved in, IEA
- Tdp1 (tyrosyl-DNA phosphodiesterase 1): involved in, ISO
- Topbp1 (topoisomerase (DNA) II binding protein 1): acts upstream of or within, ISO
- Trip13 (thyroid hormone receptor interactor 13): acts upstream of or within, IMP (occurs in spermatocyte) PMID:17696610 | involved in, IMP PMID:20711356
- Trp53 (transformation related protein 53): acts upstream of or within, IMP (occurs in spermatocyte) PMID:17912366
- Uimc1 (ubiquitin interaction motif containing 1): involved in, IEA; ISS; IBA; ISO
- Xrcc4 (X-ray repair complementing 4): acts upstream of or within, IMP PMID:11751629; IMP (occurs in fibroblast) PMID:9875844 | involved in, IEA; ISO
- Xrcc5 (X-ray repair complementing 5): acts upstream of or within, IGI with Lig4 PMID:12531011; IMP PMID:12531011 | involved in, IEA; ISO
- Xrcc6 (X-ray repair cross complementing 6): acts upstream of or within, IMP PMID:11751629

Genes annotated directly: involved in, ISS; IBA; IEA; ISO (5):
- Atm (ataxia telangiectasia mutated)
- Babam1 (BRISC and BRCA1 A complex member 1)
- Babam2 (BRISC and BRCA1 A complex member 2)
- Cdca5 (cell division cycle associated 5)
- Tdp2 (tyrosyl-DNA phosphodiesterase 2)

Genes annotated directly: involved in, ISS; IEA; ISO (10):
- Abraxas1 (BRCA1 A complex subunit)
- Chek2 (checkpoint kinase 2)
- Csnk2a2 (casein kinase 2, alpha prime polypeptide)
- Ddx1 (DEAD box helicase 1)
- Dtx3l (deltex 3-like, E3 ubiquitin ligase)
- Parp9 (poly (ADP-ribose) polymerase family, member 9)
- Polq (polymerase (DNA directed), theta)
- Setx (senataxin)
- Vcp (valosin containing protein)
- Wrn (Werner syndrome RecQ like helicase)

Genes annotated directly: involved in, IBA (6):
- Rec8 (REC8 meiotic recombination protein)
- Mpnd (MPN domain containing)
- Parp2 (poly (ADP-ribose) polymerase family, member 2)
- Actr8 (ARP8 actin-related protein 8)
- Rnf169 (ring finger protein 169)
- Poln (DNA polymerase N)

Genes annotated directly: involved in, IEA; ISO (7):
- Plk1 (polo like kinase 1)
- Ino80 (INO80 complex subunit)
- Xrcc1 (X-ray repair complementing 1)
- Kat5 (K(lysine) acetyltransferase 5)
- Mad2l2 (MAD2 mitotic arrest deficient-like 2)
- Exd2 (exonuclease 3'-5' domain containing 2)
- Mus81 (MUS81 structure-specific endonuclease subunit)

Further genes annotated to more specific terms (149):
- Ercc4 (excision repair cross-complementing rodent repair deficiency, complementation group 4)
- Ube2v2 (ubiquitin-conjugating enzyme E2 variant 2)
- Paxx (non-homologous end joining factor)
- Rad51c (RAD51 paralog C)
- Nsmce2 (NSE2/MMS21 homolog, SMC5-SMC6 complex SUMO ligase)
- Spidr (scaffolding protein involved in DNA repair)
- Dclre1a (DNA cross-link repair 1A)
- Spo11 (SPO11 initiator of meiotic double stranded breaks)
- Smarcal1 (SNF2 related chromatin remodeling ATPase like 1)
- Ppp4c (protein phosphatase 4, catalytic subunit)
- Majin (membrane anchored junction protein)
- Zcwpw1 (zinc finger, CW type with PWWP domain 1)
- Dyrk1a (dual-specificity tyrosine phosphorylation regulated kinase 1a)
- Hsf2bp (heat shock transcription factor 2 binding protein)
- Rad54b (RAD54 homolog B (S. cerevisiae))
- Mms22l (MMS22-like, DNA repair protein)
- Rmi2 (RecQ mediated genome instability 2)
- Ercc5 (excision repair cross-complementing rodent repair deficiency, complementation group 5)
- Gins4 (GINS complex subunit 4)
- Ppp1ca (protein phosphatase 1 catalytic subunit alpha)
- Brip1 (BRCA1 interacting protein C-terminal helicase 1)
- Rmi1 (RecQ mediated genome instability 1)
- Brme1 (break repair meiotic recombinase recruitment factor 1)
- Psmd14 (proteasome (prosome, macropain) 26S subunit, non-ATPase, 14)
- Dntt (deoxynucleotidyltransferase, terminal)
- Pola1 (polymerase (DNA directed), alpha 1)
- Rpa3 (replication protein A3)
- Ube2n (ubiquitin-conjugating enzyme E2N)
- Pnkp (polynucleotide kinase 3'- phosphatase)
- Rnf126 (ring finger protein 126)
- Nucks1 (nuclear casein kinase and cyclin-dependent kinase substrate 1)
- Blm (Bloom syndrome, RecQ like helicase)
- Uvrag (UV radiation resistance associated gene)
- Nabp2 (nucleic acid binding protein 2)
- Prdm9 (PR domain containing 9)
- Mcm5 (minichromosome maintenance complex component 5)
- Recql (RecQ protein-like)
- Terb1 (telomere repeat binding bouquet formation protein 1)
- Fancd2 (Fanconi anemia, complementation group D2)
- C1qbp (complement component 1, q subcomponent binding protein)
- Polb (polymerase (DNA directed), beta)
- Ercc6l2 (excision repair cross-complementing rodent repair deficiency, complementation group 6 like 2)
- Mcmdc2 (minichromosome maintenance domain containing 2)
- Polm (polymerase (DNA directed), mu)
- Inip (INTS3 and NABP interacting protein)
- Dmc1 (DNA meiotic recombinase 1)
- Ints3 (integrator complex subunit 3)
- Swsap1 (SWIM type zinc finger 7 associated protein 1)
- Chd4 (chromodomain helicase DNA binding protein 4)
- Smarcad1 (SNF2 related chromatin remodeling ATPase with DExD box 1)
- Prmt1 (protein arginine N-methyltransferase 1)
- Top3a (topoisomerase (DNA) III alpha)
- Mcm8 (minichromosome maintenance 8 homologous recombination repair factor)
- Yy1 (YY1 transcription factor)
- Zbtb7a (zinc finger and BTB domain containing 7a)
- Rad51ap1 (RAD51 associated protein 1)
- Gen1 (GEN1, Holliday junction 5' flap endonuclease)
- Nabp1 (nucleic acid binding protein 1)
- Swi5 (SWI5 recombination repair homolog (yeast))
- Meiob (meiosis specific with OB domains)
- Rad51d (RAD51 paralog D)
- Mcm7 (minichromosome maintenance complex component 7)
- Firrm (FIGNL1 interacting regulator of recombination and mitosis)
- Fbh1 (F-box DNA helicase 1)
- Xrcc2 (X-ray repair complementing 2)
- Aunip (aurora kinase A and ninein interacting protein)
- Hmces (5-hydroxymethylcytosine (hmC) binding, ES cell specific)
- Zfyve26 (zinc finger, FYVE domain containing 26)
- Fancm (Fanconi anemia, complementation group M)
- Rbbp8 (retinoblastoma binding protein 8, endonuclease)
- Samhd1 (SAM domain and HD domain, 1)
- Mbtd1 (mbt domain containing 1)
- Trp53bp1 (transformation related protein 53 binding protein 1)
- H2ax (H2A.X variant histone)
- Hus1 (HUS1 checkpoint clamp component)
- Iffo1 (intermediate filament family orphan 1)
- Cdc7 (cell division cycle 7)
- Rad51 (RAD51 recombinase)
- Pogz (pogo transposable element with ZNF domain)
- Zmynd8 (zinc finger, MYND-type containing 8)
- Kdm4d (lysine (K)-specific demethylase 4D)
- Ercc6 (excision repair cross-complementing rodent repair deficiency, complementation group 6)
- Skp2 (S-phase kinase-associated protein 2)
- Pias1 (protein inhibitor of activated STAT 1)
- Rad21 (RAD21 cohesin complex component)
- Nsmce1 (NSE1 homolog, SMC5-SMC6 complex component)
- Ap5s1 (adaptor-related protein 5 complex, sigma 1 subunit)
- Epc1 (enhancer of polycomb homolog 1)
- Tonsl (tonsoku-like, DNA repair protein)
- Mcm6 (minichromosome maintenance complex component 6)
- Dclre1b (DNA cross-link repair 1B)
- Aste1 (asteroid homolog 1)
- Terb2 (telomere repeat binding bouquet formation protein 2)
- Slx1b (structure-specific endonuclease subunit SLX1B)
- 4930447C04Rik (RIKEN cDNA 4930447C04 gene)
- Mcm9 (minichromosome maintenance 9 homologous recombination repair factor)
- Palb2 (partner and localizer of BRCA2)
- Dna2 (DNA replication helicase/nuclease 2)
- Mcm4 (minichromosome maintenance complex component 4)
- Xrcc3 (X-ray repair complementing 3)
- Poll (polymerase (DNA directed), lambda)
- Helq (helicase, POLQ-like)
- Sfr1 (SWI5 dependent recombination repair 1)
- Kmt5a (lysine methyltransferase 5A)
- Prpf19 (pre-mRNA processing factor 19)
- Rpa2 (replication protein A2)
- Zswim7 (zinc finger SWIM-type containing 7)
- Fignl1 (fidgetin-like 1)
- Gins2 (GINS complex subunit 2)
- Cdc45 (cell division cycle 45)
- Morc2b (microrchidia 2B)
- Rad52 (RAD52 homolog, DNA repair protein)
- Htatsf1 (HIV TAT specific factor 1)
- Sem1 (SEM1, 26S proteasome complex subunit)
- Morf4l1 (mortality factor 4 like 1)
- Sfpq (splicing factor proline/glutamine rich (polypyrimidine tract binding protein associated))
- Nipbl (NIPBL cohesin loading factor)
- Rnf138 (ring finger protein 138)
- Crebbp (CREB binding protein)
- Mcm2 (minichromosome maintenance complex component 2)
- Gfi1 (growth factor independent 1 transcription repressor)
- Cyren (cell cycle regulator of NHEJ)
- Fan1 (FANCD2/FANCI-associated nuclease 1)
- Ufl1 (UFM1 specific ligase 1)
- Brd9 (bromodomain containing 9)
- Ankle1 (ankyrin repeat and LEM domain containing 1)
- Fancb (Fanconi anemia, complementation group B)
- Rev3l (REV3 like, DNA directed polymerase zeta catalytic subunit)
- Slx4 (SLX4 structure-specific endonuclease subunit)
- Hus1b (HUS1 checkpoint clamp component B)
- Setmar (SET domain without mariner transposase fusion)
- Smc5 (structural maintenance of chromosomes 5)
- Rhno1 (RAD9-HUS1-RAD1 interacting nuclear orphan 1)
- Ercc8 (excision repaiross-complementing rodent repair deficiency, complementation group 8)
- Kash5 (KASH domain containing 5)
- Lmna (lamin A)
- Peli1 (pellino 1)
- Wdr48 (WD repeat domain 48)
- Rpa1 (replication protein A1)
- Rfwd3 (ring finger and WD repeat domain 3)
- Mlh1 (mutL homolog 1)
- Rad51b (RAD51 paralog B)
- Ap5z1 (adaptor-related protein complex 5, zeta 1 subunit)
- Lig1 (ligase I, DNA, ATP-dependent)
- Asf1a (anti-silencing function 1A histone chaperone)
- Mcm3 (minichromosome maintenance complex component 3)
- Recql4 (RecQ protein-like 4)
- Kdm2a (lysine (K)-specific demethylase 2A)
- Recql5 (RecQ protein-like 5)
